microRNA set: GUCUAGG
Species: Mus musculus
Database: miEAA, miRBase Seed family mature

microRNAs (1):
mmu-miR-3108-3p
